Set: mitochondrial inner membrane (GO:0005743)
Species: Caenorhabditis elegans
Database: WormEnrichr library GO Cellular Component AutoRIF
Set type: genes linked to the term through PubMed papers that mention both

Genes (43):
- cept-1 (diacylglycerol cholinephosphotransferase)
- lbp-8 (Fatty acid-binding protein homolog 8)
- scrm-1 (Phospholipid scramblase)
- daf-28 (uncharacterized protein)
- ced-4 (Cell death protein 4)
- eat-2 (Neuronal acetylcholine receptor subunit eat-2)
- gbf-1 (Golgi-specific brefeldin A-resistance guanine nucleotide exchange factor 1 homolog)
- mec-2 (Band 7 domain-containing protein;Mechanosensory protein 2)
- let-721 (Electron transfer flavoprotein-ubiquinone oxidoreductase, mitochondrial)
- slc-25A37 (Mitoferrin)
- lig-4 (DNA ligase IV)
- fzo-1 (Transmembrane GTPase fzo-1)
- mif-3 (MIF-like protein mif-3)
- dyn-1 (Dynamin)
- pyr-1 (Glutamine-dependent carbamoyl-phosphate synthase)
- wht-6 (ABC transporter domain-containing protein)
- sft-1 (SURF1-like protein)
- daf-2 (Insulin-like receptor subunit beta;Protein kinase domain-containing protein;receptor protein-tyrosine kinase)
- egl-1 (Programmed cell death activator egl-1)
- rrf-1 (RNA-directed RNA polymerase)
- oxa-1 (Membrane insertase YidC/Oxa/ALB C-terminal domain-containing protein)
- daf-16 (Forkhead box protein O)
- misc-1 (Mitochondrial 2-oxoglutarate/malate carrier protein)
- gem-1 (MFS domain-containing protein)
- oxi-1 (Ubiquitin-protein ligase E3B)
- slcr-46.3 (Proton-coupled folate transporter)
- age-1 (Phosphatidylinositol 3-kinase age-1)
- isp-1 (Cytochrome b-c1 complex subunit Rieske, mitochondrial)
- immt-2 (MICOS complex subunit MIC60-2)
- psd-1 (Phosphatidylserine decarboxylase beta chain)
- immt-1 (MICOS complex subunit MIC60-1)
- lin-35 (Retinoblastoma-like protein homolog lin-35)
- ced-9 (Apoptosis regulator ced-9)
- ins-22 (putative insulin-like peptide alpha-type 2)
- chch-3 (MICOS complex subunit MIC19)
- moma-1 (MICOS complex subunit MIC27)
- cps-6 (Endonuclease G, mitochondrial)
- eat-3 (Dynamin-like GTPase OPA1, mitochondrial)
- ced-3 (Cell death protein 3 subunit p17)
- skn-1 (BZIP domain-containing protein;Protein skinhead-1)
- wah-1 (Pyr_redox_2 domain-containing protein)
- clk-1 (NADPH-dependent 3-demethoxyubiquinone 3-hydroxylase, mitochondrial)
- atfs-1 (Stress activated transcription factor atfs-1)
